# G protein-coupled glutamate receptor binding

Organism: Xenopus laevis
Source: Gene Ontology annotations
Aspect: molecular function
Evidence codes: IEA electronic annotation

Binding to a G protein-coupled glutamate receptor (a metabotropic glutamate receptor).

Genes annotated directly: enables, IEA (5):
homer1.L, homer1.S, homer2.L, homer2.S, homer3.L

Identifier: GO:0035256
Synonyms: G-protein coupled glutamate receptor binding; metabotropic glutamate receptor binding
Parent terms: is a G protein-coupled receptor binding; is a glutamate receptor binding
